MERO95
Homo sapiens, Harmonizome dataset DepMap CRISPR Gene Dependency

Pleural Mesothelioma, Epithelioid Type cell line (Cancer Dependency Map)

Link: https://depmap.org/portal/cell_line/ACH-001562
Set type: cell line
Association: gene-cell line associations by sensitivity of cell line to gene knockdown
Measurement: relative cell proliferation

Genes (321):
LIFR, TRAPPC12, MSL3, PDLIM7, NCBP3, IL6ST, SLK, RHOT2, MAP3K4, PLTP, MSN, NHEJ1, MICAL2, IPO4, ADGRE3, OR2M3, JAK1, IFNA17, ALKBH8, SEC23IP, ARL6IP1, HS2ST1, PIM1, WDR89, LARP4B,
AP1M1, XCL2, ZFHX4, ASB16, RIOX2, MDC1, NCOR2, B3GNT3, DDX31, HDAC2, TSLIG2, FUT8, ZBTB20, FBXL3, PPP1CC, B3GALT6, STAT3, RIPOR1, KHDRBS1, SEPHS1, SAR1A, DYRK1A, SULF2, TLCD3B, GPATCH11,
ARMH3, UBALD2, SLC35C1, CORO1C, CENPU, MAPKBP1, MYRF, POFUT2, TSC22D1, CERT1, LRRC49, TECPR1, TRPC4AP, SACK1H, GATA6, SAMD14, ASB18, CPQ, LAPTM4B, SNX17, KXD1, MKRN2, RRP8, MAPK14, CHRFAM7A,
INPP5K, CDC14B, GNL1, CWF19L1, CENPO, INHBB, IFNL3, DYNC1LI2, ALG6, FBXL18, MKRN3, THAP12, RCC2, MEGF8, RCCD1, ADARB1, ZNF699, ANKRD17, KPNA6, ASPRV1, C8orf33, ABHD17C, FRS2, TXNDC9, ATRX,
TAGLN2, PUM3, SPEM1, OR2T8, FGFR1OP2, LARP4, FGFR1, RETREG3, PPP4R1, SURF4, PINX1, NFATC3, CDV3, CRK, COMMD3, ZFPM2, OTX1, ERCC6L, LCE6A, SECISBP2, MDM4, MTFR2, DHX29, CEACAM5, EXTL3,
PKDCC, TRARG1, ALKBH1, SFXN3, ZNF511, CSPG4, OR6X1, AMBRA1, ERLIN2, B3GAT3, SPOP, TRAPPC2L, SRSF9, B4GALT7, ITGB1, TMEM174, UVRAG, STEEP1, COMMD2, ANKRD52, GOLGA8M, IGSF8, ABTB3, SGTA, DCSTAMP,
SSH2, MRTFA, TEAD3, RBIS, ERV3-1, OR2M7, AASDHPPT, TLE5, OR2L5, PAPOLA, KIR2DL4, CLIC4, PUS3, CYB561D2, MT1H, NDUFAF6, RBM18, FNDC8, UGT2B11, ZNF479, BCAR1, SLC4A1AP, FBXL14, RHPN2, MVB12B,
CDH15, SSX7, TMEM223, RASA4, PDZK1, SRRD, USP42, BLCAP, CSNK1D, TEAD1, TRPV6, EXT2, KMT2A, TAPT1, PER2, GALNT15, RIPK3, NKAPD1, NDUFAF5, CTRL, PPP4R3A, GATAD2B, FOXK1, DYNC1LI1, IFNA21,
NSUN5, AASDH, LMNA, RSU1, BLVRA, MCTS1, ERCC8, SLC25A33, NFU1, ATXN7L3, DEF6, SLC39A9, DAXX, CENPP, GSG1L, HMMR, NRBP2, PLAGL2, OR4K15, EPHA1, SREK1, ARNT, FKBP8, PRIMA1, OVOL1,
ZNF239, SLC35B2, C19orf25, HCN2, N4BP2, ACR, MPRIP, MTX2, LAT2, NME6, MTRF1, IQCJ, MRPL40, SCO2, NQO1, UBALD1, NAF1, SPATC1, C3orf38, LAGE3, CCDC40, IFIT2, ZNFX1, SMPD4, GANAB,
TLK1, PSME3, CRTAC1, ZMYM3, JUN, MSL1, GOLGA6D, MTCH2, CCL18, ARPC5L, AQP12B, TCTN1, CYP4B1, FRG2B, QPRT, OR51M1, ZNF514, C1QL4, TSLIG3B, AKAP1, SCRT1, INTS13, SLC32A1, ZRANB1, OR51V1,
ACACA, CST2, PDGFA, CFAP144, NDUFAF7, CDH26, WRAP53, DNAJC19, RPS6KL1, CIP2A, ZBTB34, RGMA, ELMO2, SGMS1, GSC2, SLIRP, ADAT2, TBL1XR1, TTC24, APEX2, GABRA1, CFAP97, GON4L, USP1, MIB1,
SFXN2, LAPTM5, RNF11, TEX29, TEDC1, STRN, SAMD4A, NXNL1, FGF10, TBX6, SREBF1, ZC3H7A, DNAJC2, VCL, BRPF1, DNAJB6, IPO5, TMCO6, TTC5, ADAMTSL5, HDLBP
